pulmonary neuroendocrine cell, trachea
Homo sapiens, Human Reference Atlas ASCT+B tables

Located in: tracheal epithelium
Organ: trachea

Gene markers (8):
ELF3, CALCA, FXYD3, CDH1, CHGA, EPCAM, ASCL1, GRP

Protein markers (5):
- CALCA (calcitonin related polypeptide alpha)
- CDH1 (cadherin 1)
- CDH18 (cadherin 18)
- GRP (gastrin releasing peptide)
- NRXN1 (neurexin 1)
